PMC7827203 F3
Homo sapiens, Enrichr library PFOCR Pathways 2023

Study: PMC7827203
Set type: genes read from a pathway figure of a published paper
Resource: https://pfocr.wikipathways.org/

Genes (9):
- CCL5 (C-C motif chemokine ligand 5)
- CD40 (CD40 molecule)
- CD80 (CD80 molecule)
- CTLA4 (cytotoxic T-lymphocyte associated protein 4)
- HIF1A (hypoxia inducible factor 1 subunit alpha)
- ICAM1 (intercellular adhesion molecule 1)
- KYNU (kynureninase)
- LAG3 (lymphocyte activating 3)
- STAT3 (signal transducer and activator of transcription 3)
